polyadenylation-dependent RNA catabolic process
Nakaseomyces glabratus CBS 138, Gene Ontology annotations

The chemical reactions and pathways resulting in the breakdown of an RNA molecule, initiated by the enzymatic addition of a sequence of adenylyl residues (polyadenylation) at the 3'-end of the target RNA.

Identifier: GO:0043633
Parent terms: is a RNA catabolic process; is a modification-dependent macromolecule catabolic process
Child terms with annotated genes: polyadenylation-dependent ncRNA catabolic process (1)
Aspect: biological process
Evidence codes: IEA electronic annotation

Genes annotated directly (2):
- CAGL0J03388g: acts upstream of or within, IEA
- CAGL0J09460g: acts upstream of or within, IEA

Further genes annotated to more specific terms (1):
- CAGL0M03751g
